ZNF730 (zinc finger protein 730)
Homo sapiens, ChEA3 tissue library, brain

Content: genes co-expressed with the factor in samples of this tissue

Co-expressed genes (300):
ZNF736P11Y, HELLS, ZNG1A, H2AZ1, RGPD1, MSANTD2P1, RP11-164C12.1, ERV3-1, SRSF3, TAS2R20, PCLAF, CENPK, TMPO, NASP, OR52E7P, CLCP1, SMC3, HNRNPR, DEPDC1, RRM1, PCNA, NEIL3, BARD1, TMSB15A, HMGN2,
SNRPE, CENPU, MCM3, FAM111B, EZH2, BLM, ZNF43, HSD17B7, THADA, PSMA3, MFAP1, RBMX, TAF13P2, SNRPGP10, MAD2L1, HAT1, EXOSC8, EIF2S3, AC007386.3, MASTL, ZNF738, PHACTR4, HMGB2, BRCA2, BRIP1,
NUP107, RP11-232L2.1, RPL21, MCM8, HMGB1, MTND5P25, GMNN, MCM4, RRM2, DDX52, CSTF1, SRP9, MMS22L, SRSF7, DEK, TMX1, DDIAS, TLK1, CSRP2, C18orf54, TSLIG1, CKS2, ZNF518A, TMEM97, GAPDHP76,
TET1, NPM1, CASP2, CDCA7L, CLSPN, SUMO2, HAUS1, LBR, OSTC, SLC35D4, ATAD2, PAICS, IGDCC4, BIRC5, FBXO5, RFTN2, RPL23A, ANKRD10, XKR5, ANP32E, MTAP, CTC-260E6.2, RAD51AP1, BCL10, SNRPG,
ZNF100, ESCO2, RP11-187E13.3, SMC4, SYNE2, MARCKS, SS18L2, RPS26P11, ICE2, UBE2T, ZNF620, NUDCD1, PBK, LDHAL6CP, CEP43, DCLRE1C, UHRF1, USP3, NANOG, RP3-329A5.1, GJC1, ORC6, ZNF566, CEP135, CTD-2311M21.2,
CBX5, RFC4, SOX4, OR5D18, SUMO1, MOGAT1, DIAPH3, CLEC2D, MELK, ATAD5, ZGRF1, TMEM154, ZWINT, PPP1CB, CCDC18, SRSF6, HNRNPC, NUSAP1, RPS3, RPL36P16, SRSF10, FANCD2, DBF4, ZNF714, OR14K1,
DTL, RTKN2, TSPAN6, ASPM, CDCA7, NHSL1, CSNK1A1, C5orf22, EXOSC7, CWC22, GGCT, POLE2, CDK1, TMEM60, GTF2E1, RO60, MCOLN3, CHD7, LSM3, DNA2, NCAPD3, FANCM, ZNF85, GINS1, RAN,
BRIX1, ZNF426, RP11-15J10.8, RP11-548K12.4, WTAP, RACK1, SMC2, HSPD1, MND1, ILF2, RRP15, CNOT9, EXO1, EIF3M, TRIM24, ECT2, AC006328.1, AC012005.2, WDHD1, GLYATL1, HMGB3, SLC30A7, CNN2, MAPK1IP1L, SH2D3A,
ARL6IP6, SF3B6, TIMELESS, RBBP8, THRAP3, CDC23, PTTG1, FKBP3, LSM12, EXOSC9, COX16, PON2, SINHCAF, NECAP1P2, CENPE, RPL5, SPATA6, PTMA, EEF1B2, CA14, TOMM5, KIF20B, AK2P2, LSM5, XRCC5,
AASS, ZNF724, LSM8, VRK1, RMI1, CIROZ, TAS1R2, ZNF286A, CHEK1, SLX4IP, MSH2, RNASEH2A, AC093166.4, CKAP2, TMEM170A, ZNF207, THUMPD1, ADH5, GINS2, TMEM105, WDR76, ING3, HDAC2, BUB1, CEP83,
FANCI, NKAIN3, ZC3H12D, MAGOHB, IGF2BP3, DYNAP, MRPL13, TGFBR1, PPA2, AEBP2, SLC5A5, MSANTD2, SNRPD1, SNX2, ZNF93, CCNB1, THOC1, COMMD4, OTC, NCAPG, BRCA1, TMEM209, MLH1, FAM76A, TCF23,
RAD51B, TMEM33, RP4-635E18.9, HAUS8, ZNF877P, CENPM, STMP1, H2AC17, TOX3, TERF1, CHD1, REST, LRRC19, CENPF, SSB, MRE11, RBX1, RPP30, SNRPF, RPL39L, CEP57, AC011043.1, SNRPA1, PCBD2, MPHOSPH9
